Organism: Mus musculus (genes given as human orthologs)
Source: Harmonizome dataset MPO Gene-Phenotype Associations
Set type: phenotype
Association: gene-phenotype associations from phenotyping studies of knockout mice
Measurement: association by various assays depending on phenotype

Genes (163):
ABCA12, ADAM17, AKT1, ALKBH1, AMER1, ANK1, ANO6, ATF4, ATMIN, BAZ1B, BIRC6, BMP7, BMPER, BRCA2, C3, CACNA1S, CADM1, CAPRIN1, CARM1, CBFA2T2, CDKN1C, CHAT, CHD2, CITED1, CITED2,
COL27A1, COL2A1, CPAP, CREB1, CSF2, CSNK1D, CUL4B, CXCR4, DAAM1, DGAT2, DGKD, DLG1, DNM3OS, DPH1, DPPA4, E2F3, E2F4, EEF2, EGFR, ELOVL1, ELOVL4, ERI1, ERVFRD-1, FBXW8, FES,
FGF10, FGF9, FGFR2, FLNC, FOS, FOXJ1, FRS2, FST, GABPA, GHR, GJB2, GJB5, GLG1, GRB10, HELLS, HGF, HIC1, HLX, HSPA5, IGF2, IGF2BP1, IGF2R, IHH, IRS1, ITGB1,
JMJD6, KAT2A, KDM2B, KIDINS220, KIT, KITLG, LAMA5, LAMC1, LARP7, LGR4, LIG4, LIN28A, LLGL2, LMNB1, LPAR4, LSR, MAEA, MAPK6, MED31, MEG3, MEST, MET, MGAT2, MIA3, MNT,
MNX1, MORF4L1, MYC, MYCN, NABP2, NFIB, NIPBL, NKX2-1, NMNAT2, NOG, NOVA1, NPRL3, NSD2, NXN, PAK1IP1, PATZ1, PAX6, PDGFA, PDGFRA, PDPN, PDS5A, PHLDA2, PKNOX1, PLAGL1, PLK2,
POLR2A, PON3, PPARD, PSEN1, PTCH1, PTH1R, PTP4A2, RAF1, RB1, REC8, RXRA, SAFB, SCRIB, SENP1, SHH, SIN3B, SKI, SLC17A6, SMARCAD1, SOD2, SP2, SSR1, SSR3, STAC3, STAG1,
STX1A, SUCLA2, SUCO, SURF1, TERC, TNIP1, TNNT3, TP63, TRIM71, TRIP11, TRPM6, VANGL2, YBX1

Set: abnormal fetal size
anomalous proportions of a fetus compared to littermates (sensu Mus: from E14 through birth) (Mammalian Phenotype Ontology, MP_0004198)
Link: http://www.informatics.jax.org/searches/Phat.cgi?id=MP:0004198
